Organism: Drosophila melanogaster
Source: FlyBase phenotype annotations (phenotypic class, or the anatomical structure affected)

Genes whose perturbation gives this phenotype (18):
- sm (smooth): sm<05338> PMID:15676023
- hh (hedgehog): hh<ts2> (heat sensitive) PMID:9367426
- br (broad): br<rbp-5> PMID:9242423
- aos (argos): aos<p1e20> (ectopic) PMID:1286772
- in (inturned): in<PD> PMID:28258110; in<IH56> PMID:28258110
- Sxl (Sex lethal): Sxl<N.Hsp83.lacZ> (male) PMID:10357929
- mwh (multiple wing hairs): mwh<1> PMID:28258110
- pan (pangolin): pan<ER1> PMID:9039917; pan<ER1> PMID:18202290
- fy (fuzzy): fy<2> PMID:28258110
- frtz (fritz): frtz<30> PMID:28258110
- Axn (Axin): Axn<Tag:V5> PMID:26975665
- meru (meru): meru<1> PMID:28665270
- Met (Methoprene-tolerant): Met<UAS.cBa> PMID:18252248; Met<+tSt-H.hs> PMID:18252248
- sc (scute): sc<5>
- tant (tantalus): tant<2> (ectopic) PMID:11397012; tant<2> PMID:11397012
- CTCF (CTCF): CTCF<GE24185> PMID:26715665; CTCF<GE24185> PMID:17805343; CTCF<EY15833> PMID:26715665
- Dsp1 (Dorsal switch protein 1): Dsp1<1> (ectopic) PMID:11139505
- mod(mdg4) (modifier of mdg4): mod(mdg4)<GS23019> PMID:26715665

Phenotype: abdominal sternite bristle
Microchaeta of a sternite of the abdominal segments.
Identifier: FBbt:00004463
Parent terms: is a microchaeta; is a adult abdominal mechanosensory chaeta; part of abdominal sternite
